Organism: Homo sapiens
Source: KEA3, PTMsigDB library
Content: substrates from PTMsigDB

Substrates (5):
- GPSM2 (G protein signaling modulator 2)
- H3C1 (H3 clustered histone 1)
- JUN (Jun proto-oncogene, AP-1 transcription factor subunit)
- PRDX1 (peroxiredoxin 1)
- TP53RK (TP53 regulating kinase)

Kinase: PBK (PDZ binding kinase)
